Organism: Homo sapiens
Source: Harmonizome dataset GAD Gene-Disease Associations
Set type: disease
Association: gene-disease associations curated from genetic association studies
Measurement: genetic association by data aggregation from genome-wide association and other genetic association studies

Genes (8):
MAIP1, NCOA3, ST8SIA6, IL15, LMBRD2, DGKB, ELMO1, MAML2

Gene set: response to treatment for acute lymphoblastic leukemia
disease cluster belonging to disease group pharmacogenomic (Genetic Association Database)
